Organism: Sus scrofa
Source: Gene Ontology annotations
Aspect: biological process
Evidence codes: IBA biological aspect of ancestor; IEA electronic annotation

Genes annotated directly (1):
- ODAD3 (outer dynein arm docking complex subunit 3): involved in, IEA; IBA

Genes annotated directly: involved in, IBA; IEA (4):
- DNAI1 (dynein axonemal intermediate chain 1)
- DNAI4 (dynein axonemal intermediate chain 4)
- RSPH4A (radial spoke head component 4A)
- TTC29 (tetratricopeptide repeat domain 29)

Genes annotated directly: involved in, IEA (14):
CCDC39, CFAP221, CFAP43, CFAP65, DNAAF1, DNAAF11, DNAAF4, DNAAF5, DNAAF6, DNAH9, ODAD2, ODAD4, PIERCE2, RSPH9

Genes annotated directly: involved in, IBA (6):
RSPH6A, ODAD1, CYB5D1, NME5, CFAP70, DNAI2

Further genes annotated to more specific terms (116):
ADCY10, AKAP4, ARMC12, ATP1A4, ATP2B4, BBOF1, CABS1, CATSPER1, CATSPER2, CATSPER3, CATSPER4, CATSPERD, CATSPERE, CATSPERZ, CCDC146, CCDC181, CCDC40, CEP131, CEP78, CFAP107, CFAP141, CFAP157, CFAP161, CFAP20, CFAP206,
CFAP210, CFAP276, CFAP44, CFAP45, CFAP46, CFAP52, CFAP54, CFAP58, CFAP61, CFAP77, CFAP90, CFAP95, CFAP97D1, CIMAP1A, CIMIP2A, CIMIP2C, DDX4, DNAAF2, DNAH1, DNAH11, DNAH12, DNAH17, DNAH3, DNAH6, DNAI3,
DNALI1, DRC4, DRC5, DRC7, DRC9, DZIP1, EFCAB9, EFHB, EFHC2, ENKUR, F1SMB6, FAM170A, GK2, HOATZ, IFT81, ING2, IQUB, LDHC, LRRC23, LRRC46, MEIG1, MNS1, NME7, NME8, PACRG,
PFN4, QRICH2, RFX3, RIBC1, RIBC2, RLN2, ROPN1, ROPN1L, SLC22A16, SLC9B2, SORD, SPACA9, SPAG17, SPAG8, SPEF2, SPMIP10, SPMIP6, SPMIP8, SPMIP9, TBC1D21, TEKT1, TEKT2, TEKT3, TEKT4, TEKT5,
TEKTIP1, TEKTL1, TMEM217, TMEM232, TNP1, TPGS1, TSSK4, TSSK6, TTC21A, TTLL1, TTLL3, TTLL5, TTLL8, TXNDC2, VDAC3, ZMYND12

GO term: cilium movement
The directed, self-propelled movement of a cilium.
Identifier: GO:0003341
Synonyms: microtubule-based flagellum movement
Parent terms: is a microtubule-based movement
Child terms with annotated genes: epithelial cilium movement involved in extracellular fluid movement (8); cilium movement involved in cell motility (121)
